Fbxo11
Mus musculus, miEAA, miRTarBase mature

microRNAs (2):
- mmu-miR-181a-5p
- mmu-miR-26a-5p
